microRNA set: negative regulation of glutamate secretion (GO:0014050)
Species: Mus musculus
Database: miEAA, GO Annotations indirect mature

microRNAs (7):
mmu-miR-223-3p, mmu-miR-351-5p, mmu-miR-122-5p, mmu-miR-125a-5p, mmu-miR-125b-5p, mmu-miR-670-5p, mmu-miR-425-5p
